GO term: presynaptic active zone
Species: Macaca mulatta
Database: Gene Ontology annotations
Description: A specialized region of the plasma membrane and cell cortex of a presynaptic neuron; encompasses a region of the plasma membrane where synaptic vesicles dock and fuse, and a specialized cortical cytoskeletal matrix.
Identifier: GO:0048786
Synonyms: pre-synaptic active zone; presynaptic specialization
Parent terms: is a cellular anatomical structure; part of presynapse
Child terms with annotated genes: presynaptic active zone membrane (28); presynaptic active zone cytoplasmic component (11)
Aspect: cellular component
Evidence codes: IBA biological aspect of ancestor; IEA electronic annotation; ISS sequence or structural similarity

Genes annotated directly (5):
- SYP (synaptophysin): is active in, IBA; IEA
- FZD3 (frizzled class receptor 3): colocalizes with, IEA
- PPFIA3 (PTPRF interacting protein alpha 3): is active in, IBA; IEA
- GPER1 (G protein-coupled estrogen receptor 1): located in, ISS
- GAD1 (glutamate decarboxylase 1): is active in, IBA | located in, IEA

Genes annotated directly: located in, IEA (13):
- SV2A (synaptic vesicle glycoprotein 2A)
- SLC17A7 (solute carrier family 17 member 7)
- RIMS2 (regulating synaptic membrane exocytosis 2)
- RIMS1 (regulating synaptic membrane exocytosis 1)
- RAB3A (RAB3A, member RAS oncogene family)
- PCLO (piccolo presynaptic cytomatrix protein)
- DAO (D-amino acid oxidase)
- EGFLAM (EGF like, fibronectin type III and laminin G domains)
- RIMS4 (regulating synaptic membrane exocytosis 4)
- BSN (bassoon presynaptic cytomatrix protein)
- SYN1 (synapsin I)
- RIMS3 (regulating synaptic membrane exocytosis 3)
- SLC32A1 (solute carrier family 32 member 1)

Genes annotated directly: is active in, IBA (7):
- PPFIA4 (PTPRF interacting protein alpha 4)
- PPFIA1 (PTPRF interacting protein alpha 1)
- PPFIBP1 (PPFIA binding protein 1)
- PPFIA2 (PTPRF interacting protein alpha 2)
- PNISR (PNN interacting serine and arginine rich protein)
- ARHGAP44 (Rho GTPase activating protein 44)
- PPFIBP2 (PPFIA binding protein 2)

Genes annotated directly: is active in, IEA (4):
PI4K2A TRAPPC4 TRIO VPS11

Further genes annotated to more specific terms (32):
ITGA3, ERC2, NTNG1, OTOF, NTM, NRXN1, HCN1, CACNA2D1, ERC1, LRFN3, CACNA1A, STX11, NRXN3, KCTD16, RIMBP2, NTNG2, KCTD12, A0A5F7ZQN8, GABBR1, CPLX3, CTBP2, NECTIN1, KCTD8, STX2, CTNNB1,
CACNA2D3, LPAR2, STX1B, STX19, CACNA1D, CHRM2, NRXN2
